Organism: Homo sapiens
Source: Harmonizome dataset JASPAR Predicted Human Transcription Factor Targets 2025
Set type: transcription factor
Association: target gene-transcription factor associations predicted using known transcription factor binding site motifs
Measurement: association by computational motif search

Genes (2500):
DHRSX, ZBED1, TUBGCP2, CT45A8, KRTAP5-11, KRTAP5-1, MC5R, CT45A7, SLC39A13-AS1, PRR20E, H3C13, LMNB2, TNIP2, CT45A10, LRRC4B, ASMT, SUN1, TMEM87B, CXXC1, H4C15, KDELR2, SEMA6B, PTPRN2, AFAP1, KCNH8,
TOM1L2, USP32, STX2, DRC3, PPP3CA, NOTCH2NLB, FARP2, TDRP, FOXL3, TMEM161A, SPG7, ANKRD11, RALA, CDK17, GGACT, SLC25A23, ZNF846, TNNI3, PACSIN2, GTPBP6, ZNF200, EGFL7, RNF212, TMEM256, RNASET2,
MYO18A, PTPRS, UNC13A, KRTAP5-7, GRIPAP1, H3C7, UCKL1, MAT2A, NLGN2, KRT1, MRPL30, MELTF, NBPF10, RFPL3, KRT9, TCF3, ELF2, IRF6, UXT, ALKBH6, SLC12A7, OPN1MW3, DHX36, OCA2, ZFR2,
ST20-MTHFS, MTRR, FEM1C, NNAT, MYL9, BLCAP, PMEPA1, USP48, GSPT1, GPR132, KRT79, PRICKLE1, CELSR3, DNMT1, MAP3K12, LGALS7B, GRID1, XPO1, PLPP2, CD24, CLEC14A, NAPB, LONP1, SDC3, HELZ2,
LDB2, TMEM18, RNASEH1, LCN10, ZNF367, PNMA6F, U2AF1L4, CRTAC1, SNAI1, ATP8B3, DNMT3A, AK1, NFATC1, NONO, CPSF1, SPATC1L, DPEP3, KRTAP5-4, KRT17, ZNF630, RTL10, ARL17B, DHX15, LRIG1, B3GNT2,
LTBP3, FBXL3, LPAR2, ZNF628, PLXNB2, ZNF667, BEGAIN, LYNX1, PIEZO1, ADCY2, SHANK2, XPO6, NLRP3, INPP5A, DDX19B, AARS1, LCNL1, SH2D3A, LRIG3, SETD5, MAPK11, RASGRP2, BEX2, NRXN2, CEP72,
MYCBP2, MUC5B, LOC102724428, TCEA2, NOSIP, PYCR2, PPA2, DERL1, SH3BP2, CT45A5, CDK5R2, PTGER1, RNF216, LEP, SPNS1, NTAN1, TNFRSF4, VWA1, MMRN2, TEX10, DYRK1B, SELENON, MMACHC, ANHX, S1PR2,
ANKRD44, SYN3, GGPS1, SUV39H2, KNDC1, COPB1, MARCHF4, CPAMD8, SLC22A16, SRSF1, ZNF787, TCAF2, ELOVL1, STX6, ZFP36L1, HACL2, DKK3, ACADVL, SLC34A3, PITPNM3, GREP1, JAK1, NDUFB3, HYCC2, WDR86,
MEX3D, CHTF8, DERPC, ZCCHC14, SF3B3, COG4, MMP24OS, SDCCAG8, YWHAE, LILRA6, UBL4A, PDZK1, NPIPA2, HTR1D, SNAPC4, DAGLA, ZNF337, COLEC12, SLC2A6, WIZ, SSTR5, TFR2, PPA1, CDKN2D, AIRE,
DLL3, ETF1, CHD6, PLCH1, GPER1, MYEOV, SLC35D4, GNB1L, BRME1, GRINA, ARHGAP32, PPP1R1B, ABO, LRFN1, KRTAP10-4, WTIP, SLIT3, ADAM33, TMTC1, PIP4K2A, LMTK3, ZNF329, GABRE, GPRIN1, CDH17,
EDC3, SLC12A5, GOLGA6D, GOLGA6B, GALNS, ZDHHC11B, KCNK17, PALM3, LRFN2, GPSM1, ABCD1, PRRT4, RRS1, CTAG1B, SEMA5A, HOXC6, ADGRL1, MB21D2, CD164L2, PKMYT1, UBE2QL1, TBC1D28, ZNF783, RFFL, SIRT7,
COL23A1, AGBL4, GPC4, PPP2R5A, SRD5A1, NSUN2, LYNX1-SLURP2, BCL11B, PPP1R9B, RAPSN, PEF1, RAB3B, UTF1, ZNF557, MBD3L3, ZBTB2, NELL1, HELZ, BNIP5, ZNF644, FAM9A, SPATA31C2, DCHS1, DHDDS, MAFG,
TMEM151A, APCDD1, ANXA8L1, ITPK1, ABITRAM, IFITM5, KRT24, CAB39L, P3H1, CSNK1G1, SLC25A6, CHMP4B, CTSZ, TNNI2, NRAS, CGB8, NDUFA11, CACNA1S, MAP3K9, ARR3, S100A1, HOMER3, POLR2J3, TP53BP2, GAK,
CCDC169-SOHLH2, TMEM210, UFSP1, MYL6, CDC50A, GINS4, PRSS50, DRD2, NLRP2B, RNF39, LY6H, CKM, PRDM10, OSBPL5, TOP2A, CRYGN, LGI2, PNCK, KCNH4, SACK1F, TMIE, TFE3, PTPRCAP, TEX15, SETX,
SFT2D1, LDLR, ATXN1, CCNL2, SPESP1-NOX5, AGRP, KIF20B, EML2, UPK1A, SLC6A3, ATOSB, HMGCS1, TINCR, EZR, ARRDC1, MROH6, PEMT, USF3, ECE1, SYT2, TELO2, CDON, ZNRF3, NCKAP1, SIGLEC7,
ACAP2, DENND1B, MN1, TRMT61A, BMP2K, KHSRP, PDCD1, TRIM17, GFI1, GALP, POC1B-GALNT4, STKLD1, MADCAM1, FAM9C, CHST6, CSK, TOR2A, KIAA0753, TXNDC17, SMIM7, TMEM200B, PLA2G2F, SHANK1, NME3, SLITRK4,
LENEP, TMED1, SPEGNB, DNAJC14, NKX3-2, OAT, RGL2, PRSS36, DOK2, ERCC6, ECSCR, TMEM147, HID1, EIF4EBP1, SHC2, RNF24, MRGBP, FST, FOSL1, PVALEF, PLPPR3, AGPAT3, MUSK, GPR139, KRTAP12-3,
ATP5PD, TMEM271, HOXD1, PRKAR1B, MAP3K5, HOXC10, DCAF1, SHISA8, PGF, MYO5A, IGDCC4, ACADL, CERS1, CLIC3, APOC2, PIGQ, NHLRC4, ARL5C, CARM1, P2RY8, NBPF1, SLC6A9, TUG1, MORC2, CNPPD1,
VPS37B, AGPAT2, NTN5, TBC1D24, KIF3C, KRT10, UPF2, CCDC93, PRPH2, ARFGAP2, ASTL, DENND5A, ZNF784, FIZ1, NUDT16, ZBTB7A, IMMP2L, TGFBRAP1, EEF1A2, RSL24D1, STX1A, NELFA, AK3, RP9, BBS9,
PPIL6, C1QTNF12, CERK, ZSCAN22, MAF1, BNIP2, CCDC186, TMUB1, DIPK1B, PTRH1, IRF3, CPXM1, ZNF764, ZNF395, MAN1A1, GTF2F1, ARSJ, ELL, TRPM5, KCNQ1, MSANTD3-TMEFF1, NIPSNAP1, SPDEF, ISYNA1, FZD10,
ZFP57, REEP5, SERTAD3, TMEM38A, EPB41L4A, INTU, ZC3HAV1L, ELOB, RAB25, ADI1, MPDU1, KLRD1, NRBP2, DAND5, RALGPS2, CBARP, DNAAF3, SOX30, TCF7L2, MSANTD4, MINDY4, PIK3AP1, KRT14, DUSP29, ARID4B,
SLC35G3, VEZF1, MED16, NPPC, CLDND2, POC1A, BPNT2, CFAP99, MAGEA12, CSAG1, SNED1, RDH13, MYO1E, EPOR, PDE4C, SYNJ2, ARFGEF1, UBE2Q1, RBM24, NFYB, RXRA, P3H4, KCNH3, OBI1, ANP32A,
USP35, KCTD21, ZSWIM9, MAPK12, MTHFSD, XRCC6, DESI2, TCFL5, HSPG2, MSRB1, POMGNT2, SUMO4, RCC2, TTC9B, CCDC9, CD99, SIN3A, RPL15, SQLE, AANAT, RNF122, RORA, RIPK2, SUMO2, SHANK3,
CDC37, MAP7D2, SH3PXD2B, GET4, RRAGD, MCRIP1, DIPK1C, GAA, GFY, PTH2, NAT14, GYPE, PER1, HES2, ESPN, TPPP, NOLC1, PIP5K1C, RNF208, ELAVL4, STK24, CLSTN1, RAB40B, SCML1, CARS1,
KRTAP5-2, MYC, PDIA2, DMPK, CEBPE, GRB10, AIFM3, DDX6, ZNF185, ZNF768, NCOR2, DPYSL4, CEP95, UNC13D, LRRC3, KCNC3, RIBC2, SMC1B, PNKD, MAP1LC3B, ADD2, RBM14-RBM4, BICRA, DAZ3, DAZ1,
LINS1, FAM174C, SETDB2, TMEM52, S100A10, TLE2, MIDN, TH, IGF2R, DUOX1, CGB3, PATZ1, SLC25A22, GABRD, NACC2, TMEM175, LHB, AGPAT4, MYOCD, TNF, ABHD1, CDK5RAP2, CHRNB4, ZNF83, AGTPBP1,
TEAD3, ATP6V1E2, DRC4, SMIM44, ZSCAN18, ARL3, SFXN2, NUDT1, MRM2, ANKRD33, DUSP8, CTSH, YME1L1, CCDC163, OTUD4, CDCA8, AIRIM, CRY1, NUCKS1, RELL1, HNRNPA0, OTOP3, CXCR3, FOXP4, SLC39A11,
BICDL2, KCNQ2, TUBB2A, NAPSA, TPPP3, ERC2, TLE4, DAPK3, NANOS2, TAS1R2, DMRT1, TKFC, STUB1, SLC12A4, SLC41A1, FAM86B1, PFN3, ITGAE, SHFL, FADS2, ALG10B, FGF9, USP49, SLC25A2, TFCP2L1,
NAP1L1, WFDC5, ERO1B, GPR173, APOBEC3B, HSP90B1, AK6, TBL1Y, ECI1, SOCS6, ZNF823, MPP3, SOX18, MFSD6L, CATSPERZ, COL5A3, ZBTB18, RAD17, GOLGA3, RBM6, TMCC1, CSTB, SLC75A1, CABP1, BRD9,
TRIP13, SCML2, PFN4, TPRN, SPDYE10, TJP2, JMJD6, UNC93B1, ZNF16, ATF6B, CRLF1, POLR1A, CYP2A7, GPS1, EIF4G3, SLC12A8, PDZD4, ASAP1, N4BP2, TMEM220, NR2F6, MKNK2, TMEM80, ZNF511-PRAP1, IDUA,
C1QTNF6, PDLIM7, PLAG1, ANOS1, CIZ1, SS18L1, BRSK2, S100A13, FKBP8, FBXO46, SP7, TCIRG1, ATP2B4, EPHX2, ZNF154, PAM16, SLC22A23, UPK3A, RAB40C, LGALS12, KLF18, RPS13, A2ML1, ZNF385A, SHARPIN,
CRAT, ITIH5, FBXO36, DDAH2, ARHGEF7, FAM86B2, ASIC4, CD5, ADCY6, PXDN, FADS6, HLA-DMA, SLC12A9, UROS, BCCIP, EIF3CL, CYS1, GPR17, LARP4, STK38, MUC6, SUPT20H, RCAN1, THOP1, LMBR1L,
ITIH3, TMBIM1, CRYBG2, FNDC5, MPO, ALDH3B1, ABCB10, MPZ, ZFPM1, LPAR1, PRAM1, TTC28, SAR1A, MORC3, CARD19, KCNQ3, COX4I1, SYNC, RFPL2, PPP1R1A, GSAP, AHDC1, ARMCX6, PLIN3, CLEC1B,
EPB41L2, PRAF2, RALGDS, AHNAK2, TMEM114, ADAM12, ABCB6, SSH3, PDLIM1, SMURF2, PLA2G12B, CRPPA, CPT1B, SYNE3, SLC48A1, OTOP2, GLRX, IFITM10, METRN, EXOC3L1, LYPD3, DOK7, RBFOX2, CDT1, MYO7B,
ASAP3, FAM13C, IL16, MAOB, AADAC, SAMHD1, EHMT1, MAPK3, RNASE7, GRIN2B, DCLK1, PFN1, BICD2, OR10S1, DAGLB, SLC13A3, TIMM13, RNF149, SAP25, CTDSPL, CDH24, SCT, GOLT1A, KCNN1, SPA17,
TMBIM6, ATP8A2, RFTN1, ARK2C, TRA2B, DGLUCY, PLEC, RAPGEF2, OXTR, TMEM253, SYT6, ACBD3, MRPS16, CYFIP1, FKBP15, SLC31A1, NUP210, IL18BP, NETO1, CANX, ADM, LIME1, RPS2, KLK6, HMGCL,
KCNG1, GSTZ1, POMT2, ATP6V0D1, AHSA1, VIPAS39, ADGRG5, DPP9, XYLT1, DUSP5, IRF5, RAX2, TENT4A, NTF3, UBE2T, ARMCX2, PTGES, DUSP12, RAB1B, LTK, LLPH, MUC1, TMEM243, FKBP11, DNAJC21,
HMCES, TMSB4X, KANK3, TSPAN2, PUM3, MTERF2, PLA2G3, CHKB, RRP1B, LYSMD1, SLC29A2, TNNT3, PAGE1, HSD17B4, HCST, DYNLL1, EFNB1, ZNF609, ZBTB12, SRPX, ESCO1, RBSN, PRNP, CEP170, IDH2,
ZBTB22, BEND7, TMPRSS6, SIRAL2, TSPY10, ETFDH, PDS5A, ITPRIP, KLK15, BUB1B-PAK6, ZFYVE28, ETAA1, CD151, CCT6B, HECTD3, B4GALNT4, REPS1, ARFRP1, MMP17, CHCT1, LFNG, ZMYM3, GPR137, ADCY8, GMPPA,
RNF187, CUTA, MSH3, LTA, TMEM35B, MARCHF1, KRTAP10-11, STK10, AJAP1, FLNA, GNG7, MEN1, CACNA2D3, POTEF, FAM90A15, FAM90A20, FAM90A5, FAM90A13, FAM90A14, FAM90A3, TRIM56, ZNF428, PURG, WRN, ANKRD30BL,
ILF2, NKAIN1, PABPC4, ITSN1, SLC9A7, FKBP10, MOB3C, GPR75-ASB3, SEMA7A, KRTAP11-1, SDC1, TMEM204, CTF1, ZNF736, SEPSECS, MYLK, TRIM46, DIPK2A, COX6A2, NOP56, SCN1B, HDAC9, ANKRD18A, TSTD1, ANKRD31,
USP54, PHLDB3, FOXQ1, ATP1A4, PSMB9, TTBK2, UPF3B, CLEC18A, SURF4, SLC9A3, CIAO3, SLC25A37, RENBP, TKTL2, GJB4, ARF3, WEE1, AZIN2, SAMD10, GATAD2A, USF2, OTUD7A, CKB, FOXD4L5, USP51,
MED26, EPOP, CYB561, DGCR2, GJD4, NACAD, CTNNAL1, GNG13, OTOF, LMAN1, EPHB4, TMSB15C, INPP5E, SLC50A1, FA2H, IL27RA, ADAM9, TM2D2, NACC1, SLBP, DENND4A, LCAT, TCEA1, SLC10A1, CPNE1,
TTC9, MAN2B1, WDR83, STEAP1B, SSBP2, ZNF599, SEPHS1, SYT15, NTNG2, ZNF860, GLS2, COASY, GSDMD, UBXN2A, DPM2, PHACTR1, LHX9, TASP1, MOXD1, APCDD1L, PRR14, CCND2, EFNA2, CC2D1A, RADIL,
SPTAN1, AVPR2, TMEM65, PITPNM2, GPR158, ACY3, CBLN1, TMED7-TICAM2, FADD, RAB22A, SIGIRR, ZNF804B, TUSC2, C1D, CARMIL2, PITRM1, CCDC194, AAMP, ZNF146, CAV3, SBF1, KCNAB3, SCARF2, BAIAP2, STARD7,
CSTF3, FAM236B, PIM2, PRDM15, RIMBP3C, RIMBP3, CDH22, ISG20L2, ZNF598, NPW, SERPINE2, ZNF496, CRHR2, BNC1, EIF4G2, PLA2G6, PKD1, VPS26B, LONRF1, AP2S1, CTIF, GUSB, COL4A4, SLC25A15, HYOU1,
WWC3, FMNL3, LLGL1, MALL, CTAG2, SEZ6L2, ZFP37, MEF2D, SMOC2, THBS3, TEAD2, ZNF384, CDH15, AFAP1L2, SNAP29, WDR87, ZNF792, PTGIS, FLCN, PPAN-P2RY11, TEX13C, KLF16, ARL5A, RAPGEF5, DEFB124,
TRIR, ICAM5, EPRS1, PLSCR4, FCHSD2, STRBP, TBC1D3G, DAXX, TMEM255A, GCFC2, BACE2, CDC14C, HOXC11, TLCD2, EPB42, NINJ1, GLB1L2, CDK9, XRN2, RTN2, SLC2A1, MOGAT3, BTF3L4, ATXN10, KLHL26,
UBQLN4, FGD6, NUDT18, B9D2, THAP8, WDR62, ZHX3, EFNA5, PER3, MAGEC1, HOXB13, GABARAPL2, NBPF14, CIMAP3, RNASE12, CCDC152, SIPA1L3, FGD5, TRIP10, HLA-C, SEMA4G, BRD4, SMG5, TMEM79, PHF19,
HSP90AA1, TOE1, ADAP1, USP29, DUT-AS1, YBX2, CDHR1, MRPS2, MEAF6, FZD8, LRRFIP1, DENND1A, AKIRIN2, CLOCK, SBNO1, MMAB, TSPY2, CENPN, CACNB4, DVL2, AKT2, ELL2, MYCBPAP, GPC1, FNBP1,
TOR1B, MARCHF8, COL4A3, SLC24A3, CCDC12, FANK1, DHX32, DNAJC8, GSDME, PLD6, VPREB1, NRDC, AURKAIP1, RSPO1, SRMS, ZAP70, GBP1, CFAP90, TTC39B, SUSD3, STRADA, PRSS53, MIS12, STK16, GLB1L,
SYTL4, TM7SF3, LRRC3C, GAST, L1CAM, PGBD4, GMPPB, GATA1, FCN3, ZNF641, PANO1, COX7A1, LRRC8E, GPT, ACOT12, ZNF57, NRG3, PRRT1, CFAP73, CHADL, CDK6, NSD3, FCGBP, EPHB3, PPIP5K1,
SPATA2L, RASA4, RASA4B, SRRM4, TTF2, UBAC2, RNF103-CHMP3, EHD2, H2BC4, MCF2L2, MUC12, CIC, HGS, CA7, PRDM7, TIPE1, MPPED1, GPRC5B, LRRC24, SIGLEC12, REL, RPL38, ZBTB39, CCNE1, RIIAD1,
LRRC27, SPRYD3, LRFN5, HACD2, NKX6-2, CHST8, TRA2A, CSF2, SLC16A13, HSPB9, STAG2, SLC27A2, CCDC9B, POLR2J2, ASIC3, FKBP6, INTS1, CROCC2, ATP6V1G2, SCX, TVP23C-CDRT4, LRRTM1, ZNF709, MAG, PDE1B,
CETP, DDX18, COMP, NEK4, GJB2, NEIL2, ACYP2, TTYH3, UBXN1, NFKBIE, CPNE7, MRTFA, CTAG1A, MYD88, ATP5F1D, SLC38A5, TLE3, UBE2W, HSPA1L, PNPLA2, ZC3H3, SLC6A12, ECM1, ZNF570, NXN,
PIPOX, HOXA1, CISD1, ATE1, IRF2, IBTK, TWF2, INHBE, CEP152, PKP3, CTDSP2, EXOC5, MYNN, CBX3, CFP, KRT71, TACC2, KRT13, LRTOMT, LRRC51, SIVA1, MEX3B, ZC3H7B, NUDT3, DTD2,
PDIK1L, CCDC102A, LAMB3, HNRNPUL1, GDPD5, QKI, PFKFB4, H1-0, WEE2, DENND11, TBC1D31, TMEM263, NCAPH2, NFU1, OPRD1, HACE1, DAB2IP, ANP32E, TMEM121B, ALAD, ZNF438, NID2, WNT10A, EFS, GAL3ST3,
ZNF852, SPPL3, ACADSB, IKZF5, METRNL, RUFY2, DBNDD1, TMEM258, WDFY3, KCND3, UBE2H, CORIN, AP5B1, XAGE1A, SH3RF3, DDIT4L, PCBD1, MTCL2, IGF2BP1, PHYKPL, CCDC183, PSMA7, GMIP, PPM1K, SOCS1,
CCDC92B, DMRTA2, MSL1, FIGNL2, ORAI2, PPIL4, CAPN5, ATL2, ZNF500, KATNB1, DMTN, TRMT112, PRDX5, FXYD6-FXYD2, DNAH3, ADAR, RCOR1, MARVELD3, MAP2K2, PTGES2, MLKL, CTU2, EMC7, HCRT, GADD45B,
MTLN, VSX1, POC1B, CTNNBIP1, PINX1, ID4, TXNDC5, MATN3, CIDEC, SLC6A4, NT5C3A, TRIM11, PPP1CC, LYPD2, TSPAN32, RPL31, NBPF15, MIER2, OPA3, ATP8B2, NCOA2, TPST1, PIKFYVE, WFIKKN1, RFC4,
ENTPD6, PAWR, ADAMTS4, ARVCF, CLASP1, RBP1, P2RX6, PRSS8, SLC39A1, DUSP7, RANBP3, PTCHD3, IGLL5, ODF2L, DLK2, PARP2, FHIT, PPIE, CD74, RAPH1, KDELR3, JSRP1, IL13, PSME4, FIGNL1,
RSU1, PPP1R2B, CALHM2, DDX23, TMEM237, TMED4, TAC3, SLC35E2B, FTCD, HS3ST6, SPSB3, NPLOC4, SORCS2, OAZ1, SMPD2, SMIM22, SEPTIN12, ARL16, SCGB2A2, SRL, SAMD11, TTC19, ZSWIM7, TMEM200C, ACAA1,
ZDHHC20, ITGA4, ZNF786, P2RX1, FICD, MRPL13, MTBP, AKIP1, DENND2B, ZIM2, PEG3, MAP4, PTGES3, TENT4B, AKAP8L, PLA2R1, GOLGA6L4, TMLHE, RBBP7, TRDMT1, CDH9, SDHA, CCDC127, AHCY, ASTN2,
JMJD8, ZNF442, FAXDC2, ACSF2, FAM178B, NKIRAS1, MRC2, NDUFB7, WNT3, FAM90A26, SVOP, SPATA32, CLEC3A, SLC27A6, SLC25A29, UBXN10, KCNK7, AKR1B1, CBX1, KAT2A, MTMR11, SKI, FBLN5, ARTN, LILRB5,
MFSD12, ADAM8, TAF9, CELF3, DIRAS1, IDH3G, CKMT1A, CKMT1B, NPY5R, SPSB1, COL7A1, TIMP4, NKX2-4, CPNE2, BCORL1, CNTFR, PCK1, NRP1, TMIGD2, KRI1, SLC9A1, ADAMTS6, RGS11, FXYD5, CANT1,
OSBPL1A, IGFBP6, CCM2, FGF16, ZFAT, ADM2, ARRB2, NDUFB10, SCGB1D2, ADAM19, COIL, CSNK1D, MANF, RGS12, MFAP4, LPAR3, RBM19, EMP2, NECTIN4, MAD2L2, SCO2, GATD1, USP6NL, ADAMTSL2, PABPC1,
CATSPER1, SCGB1C2, DNLZ, ECHDC3, CUX2, LRFN4, B3GNT8, STARD3NL, DUSP6, CAMLG, FAM91A1, PGGHG, TRIM49C, POTEI, TMEM177, KLHL34, SLF2, ZNF433, LSM14A, RNF227, MTCH1, GLUL, RGL4, LMTK1, SLC6A16,
OR1I1, TEX54, PCBP1, EEF2KMT, OR6J1, PBRM1, PGR, ADCYAP1R1, DEXI, SHOX, INO80C, LOXL4, TMEM276, RASSF7, ZNF274, STMN1, MTPN, WDR45B, GTF3C2, ENOX1, ENTPD8, TNFRSF18, UBALD2, CEND1, SCYL3,
TIMM8A, UCMA, ZNF343, H3-7, GEMIN2, NPC1L1, SLC26A1, ZFP92, FLOT1, HMX2, IFITM3, RPS11, PBX4, LITAFD, PET117, ELMO1, PROC, SPRYD7, PRAG1, RASGRP4, IL17RD, PPP1CA, ALKAL2, GPAT4, SYT7,
BPIFB3, EVI5L, COBL, C2CD4C, MAP1LC3C, ELFN1, SLC66A2, DGKG, FAM193A, LIF, TIFAB, EGFLAM, PSMA4, BCLAF1, KCNMB4, ANXA5, CDC25C, ARMC2, MBD6, ALDH3B2, CDC42BPG, HHIPL1, SOWAHD, TMEM232, ADAM11,
PHF23, SLAIN2, CPZ, RAB39B, BCL3, ATL3, PIANP, IKZF3, SMU1, GNG12, PARD6G, FBXL8, PGP, ASB9, PTPMT1, JMJD4, HRCT1, SMCP, APRT, CYP26C1, SYT10, CDIP1, SLC5A8, DSC3, CORO1B,
FARSA, DNAJC5, ZNF883, SCN11A, LMF1, GPR75, ENDOV, HOXB2, STARD13, CTDSPL2, ATXN2L, NSMCE1, EFCAB7, TTLL2, ZNF44, SKOR2, EEF1AKMT2, PON3, CAPZB, PON1, UBE2S, ZNF671, PNMA8A, TLN2, RBM4B,
EGLN3, LILRB4, NEFH, MAFF, CXCL16, FGF17, CLEC18C, CRACR2B, PNMA6E, PDGFC, GSTCD, AK7, MRGPRD, ZNF615, CEP57, RRAD, MAFA, ZNF827, HCAR1, OLFM2, MTUS1, ZNF605, CHFR, HLTF, P2RY1,
TBC1D10C, UQCRFS1, PRDM12, APOBEC3G, SAP30L, CMTM2, MATN1, TBCK, LTC4S, CCDC27, SELENOW, CYP26A1, ZGPAT, ATP2B1, CYP4F2, LARP6, SPESP1, MAP4K5, PRR5-ARHGAP8, TEX22, B3GALNT1, RHOG, PNPLA3, GAMT, SRSF4,
HNRNPR, PEG10, SGCE, MYO9A, FAM120A, IMPDH2, RANBP1, OLA1, TULP1, CTDSP1, KREMEN2, LRIF1, ZNF12, ANXA7, FAIM, ABHD18, DHX35, JARID2, MAPKAPK2, NDUFC2-KCTD14, DPYS, RARS2, ORC3, CPQ, CIBAR2,
ATRX, GP9, ARMC12, MXRA8, CHST5, ZCWPW2, ZNG1A, ACAA2, CAMKV, GPR78, SHISAL1, CCNJL, SEL1L3, ANKS3, DNAAF8, FMR1NB, RDH10, NRROS, PIGX, AKAP9, DLX6, ZNF296, ITSN2, TRPT1, BIRC5,
PHKA2, HBEGF, KDM6B, TMEM74, MTNR1A, LYPLA1, IQCN, RAB5B, PRPF4, CDC26, ZFP36L2, TPTEP2-CSNK1E, CENPT, NUP50, FXYD4, PHF13, KIAA2012, CRLS1, ADIPOR1, B4GALT1, SHISA5, TMEM132B, ZNF669, LRRC61, RNF170,
MBD4, SLC7A6OS, PRMT7, FBXL16, SMOX, RNF111, SGTB, GRIP2, PRKN, ICA1, MFSD8, DONSON, GRIK4, MAX, ACTR3C, EIF3J, FAM78B, KCTD9, CBLN4, WNT4, CMKLR1, RPL8, OPN1LW, GPR161, KIRREL3,
SEBOX, TNFRSF25, LPCAT3, NLN, ZNF517, WFDC2, TNFRSF10A, THSD7B, PRPS2, SP4, ESPL1, BORCS8, CEP131, STAT3, THOC7, PCDHA4, CYB5R5, KLRG2, POU2F2, CEP350, HELQ, FAM180A, PIGS, FGF14, VLDLR,
LY6K, CDC42EP5, SPATA13, SYNGAP1, DNAH2, SUPT3H, ASIC1, TFB1M, KCNT1, SRSF10, PRSS51, CSRP2, PGBD5, SRSF2, CUEDC2, TMEM221, MOGAT2, BLK, DSTYK, SLCO5A1, ZNF77, KLHL14, RSKR, NPY4R2, GATAD1,
FAM171A1, FBXO6, FSCN1, LIN52, VMO1, TRIM63, KEAP1, GXYLT1, NAT9, SLC38A12, CARD10, CPSF7, SDHAF2, LGMN, CADM3, AKR1B10, PRSS21, SLC7A10, KIAA0513, ARHGEF3, VAMP2, SORBS1, VEGFC, PIGG, ZNF721,
SLC35B2, DUSP4, TMEM88, SHC1, KANK2, MGME1, PLK2, NOTCH3, TRAF3, SLC26A5, PRMT5, ALDH1A3, TMEM59, GMNN, ERI3, RAVER1, RNF126, FPR2, SMC3, VAMP8, QSOX2, KRTCAP3, LENG9, IGFBP2, LRRC42,
C1QTNF5, CYP2A6, TOP1, RNF8, FAM236C, NUP153, KIF19, CERS6, CENPM, SMIM45, SLC18B1, IFT25, SDK2, TTLL11, SATB2, FBRSL1, UBAP1, COPB2, MRPL14, GFPT1, AUNIP, FAM90A17, FAM90A16, FAM90A9, FAM90A8,
FAM90A18, TSR1, POU3F4, ZNF385C, TAMALIN, G3BP1, HLA-DRB5, ZBTB45, PRAC1, LIMS2, LRRC59, SSUH2, NFE2, COPZ1, S100A9, BRD2, SH3D19, ZNF316, FHOD1, USP36, PPP1R8, CNKSR1, DOCK7, CATSPERD, CCDC68,
LMO1, ABHD6, SDHC, SLC30A1, DOCK1, RBX1, CACNG8, MPC1, SALL2, KIAA1671, LY6E, SLC43A2, CCDC43, FXYD3, COX20, BAHD1, TOP2B, SALL1, USP37, CNOT9, TPGS1, COXFA4L2, TRAPPC2L, DTNBP1, UPK2,
STX16, KIF3A, IRF2BPL, NAP1L4, NPAS4, MRPL40, ZDHHC9, NBAS, SDK1, IQSEC1, ZNF112, MAGEA9B, LENG1, ZNRD2, SPOP, ACP2, POMK, MRPS34, SLC15A1, ANKRD36B, AMH, F2RL2, CEACAM5, SEC31A, SERPINA2,
MEIS3, CLTC, EFNA1, ZW10, CHCHD10, MMP11, LRPAP1, NOL9, SMCO1, WNT7B, SURF1, SURF2, LSM2, PTX4, JAG1, ATP5MC1, CYP27C1, INO80, SLC23A1, TPBGL, CNKSR3, GOLGA7B, TNPO2, CYTH1, ALDH5A1,
GPLD1, ROM1, SERPINB9, HIP1, AKT3, DENND6B, NAA60, ZNF597, SLC4A7, KCNH1, MICOS10, EPHA2, LEFTY1, ISY1-RAB43, RCAN2, FBXW5, TLX3, RASL12, KBTBD13, RSRC1, ADRA2B, RNF38, LOC102724560, MAGEA4, FAM53A,
SP8, HABP2, ACADM, MLXIPL, DHFR, PTPDC1, EIF6, CFL2, TEX30, RFXANK, PRSS57, AGO4, KDM5B, CHAD, CCDC57, F2R, APLP1, PRICKLE2, GFRA4, ANKHD1, SAAL1, CASZ1, GARIN3, MRPL41, H2AC11,
DIRAS3, PDF, AFDN, RBM15, CNOT7, RIMS3, SAMD4A, EPSTI1, TMEM126B, TWNK, TRRAP, CHRNA4, RAN, ART3, TXNDC11, TRAM1, CREB3L4, STX18, TOPORS, IL15RA, POLR3D, CA9, MLLT6, NUP58, FOXRED2,
RNF222, POLE2, RPUSD1, PPM1J, HLA-DOB, CCDC60, DUSP13B, RHBDL3, NUTF2, INSRR, PPIC, SETD2, NR4A2, C1QC, ZDHHC1, CSNK2A2, LYSMD4, TMEM275, GTF3C5, EPHA4, CDRT15, STRIP2, BCAN, ZNF251, ZNF256,
WWC1, MEF2B, BORCS8-MEF2B, PARD3, PCIF1, STPG4, SPAG9, CD59, GRM2, OVOL2, GDNF, RCVRN, MTNR1B, FAM219B, GPR152, TENT5A, PPEF1, ZMYM6, CHRNA2, GANAB, NCBP2, PNLIPRP2, NCBP2AS2, NGB, KRTCAP2,
PBX2, ACTR6, UCN2, SVIL, TRIM49B, RAB8A, ZSWIM4, ADAMTS8, ABRAXAS2, SEPTIN11, ARSD, KLF14, NADK2, NMT2, HAPSTR1, CKS2, TRABD, MFAP5, FRMD3, NFE2L1, NCALD, KMT5B, GPRIN2, USP9X, PLCB3,
SH3BP4, ANO4, IRS1, CNTNAP3B, CNTNAP3, CRTC3, CCNK, SETD3, USP8, TBC1D2, ARHGAP40, TRIM3, ZG16B, NHERF2, CMTM7, GPR3, CGREF1, ENO1, DYNLRB1, MOAP1, LYSET, HBA2, WLS, RC3H2, NCOA4,
CTNNA1, PITPNA, CREBBP, GLYR1, GADD45G, PARP12, ADGRA2, DIABLO, LAMTOR2, H2AX, GALNT9, FAM81A, SNTG2, ZCCHC4, SSX2IP, TMEM170A, QTGAL, POGK, LASP1NB, FAM110D, H2AZ1, SIAH3, WDR44, POFUT2, VEZT,
DYNLL2, UBASH3B, FBXW7, CDC42BPA, CDAN1, S100A14, SBK1, EPHA8, UROD, ARHGAP39, OXER1, KMT2B, TIMM17B, TBCD, RELA, TPM2, MLLT3, FYCO1, TONSL, PAX8, SNRPD2, PSMB10, ASPG, PI4KA, GPR4,
LOXHD1, UBE2M, SLC17A7, B3GNT5, WFDC8, ZGLP1, NUMBL, GGNBP2, KIF6, PAQR9, NT5M, TGFA, PLPPR2, CCL4L2, SBDS, SYNCRIP, MTFR1, POM121C, GFOD1, RASGEF1C, MIOX, VAX2, HCN2, KLF15, PCSK7,
KMT2E, KDM5C, CFDP1, SLC35D1, ZNF350, MACROH2A2, OR2Y1, KMT2D, EFTUD2, RNF157, ADRA1D, DLG1, SCRT1, STAU2, NTAQ1, CT45A1, ADSS2, BAIAP3, NUDT14, KCNC1, TIMM22, GPR68, PAXIP1, TBC1D10A, GPR20,
HMGXB4, POLE3, PANK3, CST5, PTPRN, CTDP1, ZNF74, EDRF1, MEGF8, VPS51, RYK, MIX23, PLAA, CD160, TANGO6, TSR3, GNPTG, TTLL9, TRPC3, PPIH, SPAM1, TEKTIP1, DENND2D, RMDN3, LTB,
RCE1, MBOAT7, TSEN34, INTS3, POLR2L, APBB1, POTEG, PMPCA, ENTR1, KIF27, CACNG1, STX5, ANKLE1, HACD1, GPR146, JADE1, PSPN, PHACTR3, MCUR1, SPI1, ARMC6, SAXO3, CYBRD1, CCNQ, PSMD2

Gene set: GLIS3
GLIS family zinc finger 3. This gene is a member of the GLI-similar zinc finger protein family and encodes a nuclear protein with five C2H2-type zinc finger domains. This protein functions as both a repressor and activator of transcription and is specifically involved in the development of pancreatic beta cells, the thyroid, eye, liver and kidney. Mutations in this gene have been associated with neonatal diabetes and congenital hypothyroidism (NDH). Alternatively spliced variants that encode different protein isoforms have been described but the full-length nature of only two have been determined. [provided by RefSeq, Jul 2008] (NCBI Entrez Gene Database, 169792)
Link: https://ncbi.nlm.nih.gov/gene/169792
